Organism: Homo sapiens
Source: Enrichr library Rummagene kinases
Set type: gene sets mined from supplementary tables of open-access papers
Resource: https://rummagene.com/

Genes (33):
- AGL (amylo-alpha-1,6-glucosidase and 4-alpha-glucanotransferase)
- BRAF (B-Raf proto-oncogene, serine/threonine kinase)
- CACNA1C (calcium voltage-gated channel subunit alpha1 C)
- CALR3 (calreticulin 3)
- CASQ2 (calsequestrin 2)
- CRYAB (crystallin alpha B)
- DES (desmin)
- FLNC (filamin C)
- FOXRED1 (FAD dependent oxidoreductase domain containing 1)
- FXN (frataxin)
- GAA (alpha glucosidase)
- GLB1 (galactosidase beta 1)
- GUSB (glucuronidase beta)
- JPH2 (junctophilin 2)
- KCNQ1 (potassium voltage-gated channel subfamily Q member 1)
- KLF10 (KLF transcription factor 10)
- LDB3 (LIM domain binding 3)
- MAP2K2 (mitogen-activated protein kinase kinase 2)
- MRPL3 (mitochondrial ribosomal protein L3)
- MYH6 (myosin heavy chain 6)
- MYLK2 (myosin light chain kinase 2)
- MYO6 (myosin VI)
- MYOM1 (myomesin 1)
- MYOZ2 (myozenin 2)
- MYPN (myopalladin)
- NEXN (nexilin F-actin binding protein)
- PTPN11 (protein tyrosine phosphatase non-receptor type 11)
- RAF1 (Raf-1 proto-oncogene, serine/threonine kinase)
- SCO2 (synthesis of cytochrome C oxidase 2)
- SLC25A3 (solute carrier family 25 member 3)
- TCAP (titin-cap)
- TNNC1 (troponin C1, slow skeletal and cardiac type)
- VCL (vinculin)

Gene list: PMC6614037-41436 2018 375 MOESM1 ESM.xlsx-Table S13-Table-S13 Variant classification-Excluding TTN TTN
Study: PMC6614037
